Organism: Sus scrofa
Source: Gene Ontology annotations
Aspect: biological process
Evidence codes: IEA electronic annotation

Genes annotated directly (2):
- A0A8W4FHE4: involved in, IEA
- ASPN (asporin): involved in, IEA

GO term: negative regulation of tooth mineralization
Any process that stops, prevents, or reduces the frequency, rate or extent of tooth mineralization, the deposition of calcium salts in tooth structures.
Identifier: GO:0070171
Parent terms: is a negative regulation of biomineral tissue development; is a regulation of tooth mineralization
Regulates: negatively regulates tooth mineralization
